Set: KDR
Species: Homo sapiens
Database: Harmonizome dataset PhosphoSitePlus Substrates of Kinases
Description: kinase insert domain receptor. Vascular endothelial growth factor (VEGF) is a major growth factor for endothelial cells. This gene encodes one of the two receptors of the VEGF. This receptor, known as kinase insert domain receptor, is a type III receptor tyrosine kinase. It functions as the main mediator of VEGF-induced endothelial proliferation, survival, migration, tubular morphogenesis and sprouting. The signalling and trafficking of this receptor are regulated by multiple factors, including Rab GTPase, P2Y purine nucleotide receptor, integrin alphaVbeta3, T-cell protein tyrosine phosphatase, etc.. Mutations of this gene are implicated in infantile capillary hemangiomas. [provided by RefSeq, May 2009] (NCBI Entrez Gene Database, 3791)
Link: http://www.ncbi.nlm.nih.gov/gene/3791
Set type: kinase
Association: substrate-kinase associations from low-throughput or high-throughput phosphoproteomics data
Measurement: association by data aggregation

Genes (3):
FLT4, KDR, PFN1
